# alpha-2C adrenergic receptor binding

Organism: Canis lupus familiaris
Source: Gene Ontology annotations
Aspect: molecular function
Evidence codes: IEA electronic annotation

Binding to an alpha-2C adrenergic receptor.

Genes annotated directly (2):
- ADRA2A (adrenoceptor alpha 2A): enables, IEA
- APLP1 (amyloid beta precursor like protein 1): enables, IEA

Identifier: GO:0031696
Parent terms: is a adrenergic receptor binding
